Set: PC(14:0/18:4(6Z,9Z,12Z,15Z))
Species: Homo sapiens
Database: Harmonizome dataset HMDB Metabolites of Enzymes
Link: http://www.hmdb.ca/metabolites/HMDB07877
Set type: metabolite
Association: protein-metabolite associations by manual literature curation
Measurement: association by literature curation

Genes (77):
- ABCB4 (ATP binding cassette subfamily B member 4)
- APOA5 (apolipoprotein A5)
- ARFGAP1 (ARF GTPase activating protein 1)
- ATP10A (ATPase phospholipid transporting 10A (putative))
- ATP10B (ATPase phospholipid transporting 10B (putative))
- ATP10D (ATPase phospholipid transporting 10D (putative))
- ATP11A (ATPase phospholipid transporting 11A)
- ATP11B (ATPase phospholipid transporting 11B (putative))
- ATP11C (ATPase phospholipid transporting 11C (ATP11C blood group))
- ATP8A1 (ATPase phospholipid transporting 8A1)
- ATP8A2 (ATPase phospholipid transporting 8A2)
- ATP8B1 (ATPase phospholipid transporting 8B1)
- ATP8B2 (ATPase phospholipid transporting 8B2)
- ATP8B3 (ATPase phospholipid transporting 8B3)
- ATP8B4 (ATPase phospholipid transporting 8B4 (putative))
- ATP9A (ATPase phospholipid transporting 9A)
- BDH1 (3-hydroxybutyrate dehydrogenase 1)
- CEPT1 (choline/ethanolamine phosphotransferase 1)
- CHKA (choline kinase alpha)
- CHPT1 (choline phosphotransferase 1)
- CLC (Charcot-Leyden crystal galectin)
- LCAT (lecithin-cholesterol acyltransferase)
- LPCAT1 (lysophosphatidylcholine acyltransferase 1)
- LPCAT2 (lysophosphatidylcholine acyltransferase 2)
- LPCAT3 (lysophosphatidylcholine acyltransferase 3)
- LRAT (lecithin retinol acyltransferase)
- LYPLA1 (lysophospholipase 1)
- LYPLA2 (lysophospholipase 2)
- MOGAT2 (monoacylglycerol O-acyltransferase 2)
- PCTP (phosphatidylcholine transfer protein)
- PCYT1A (phosphate cytidylyltransferase 1A, choline)
- PCYT1B (phosphate cytidylyltransferase 1B, choline)
- PEBP1 (phosphatidylethanolamine binding protein 1)
- PEBP4 (phosphatidylethanolamine binding protein 4)
- PEMT (phosphatidylethanolamine N-methyltransferase)
- PITPNA (phosphatidylinositol transfer protein alpha)
- PITPNB (phosphatidylinositol transfer protein beta)
- PITPNM1 (phosphatidylinositol transfer protein membrane associated 1)
- PITPNM2 (phosphatidylinositol transfer protein membrane associated 2)
- PITPNM3 (PITPNM family member 3)
- PLA2G10 (phospholipase A2 group X)
- PLA2G12A (phospholipase A2 group XIIA)
- PLA2G12B (phospholipase A2 group XIIB)
- PLA2G15 (phospholipase A2 group XV)
- PLA2G1B (phospholipase A2 group IB)
- PLA2G2A (phospholipase A2 group IIA)
- PLA2G2C (phospholipase A2 group IIC)
- PLA2G2D (phospholipase A2 group IID)
- PLA2G2E (phospholipase A2 group IIE)
- PLA2G2F (phospholipase A2 group IIF)
- PLA2G3 (phospholipase A2 group III)
- PLA2G4A (phospholipase A2 group IVA)
- PLA2G4B (phospholipase A2 group IVB)
- PLA2G4C (phospholipase A2 group IVC)
- PLA2G4D (phospholipase A2 group IVD)
- PLA2G4E (phospholipase A2 group IVE)
- PLA2G4F (phospholipase A2 group IVF)
- PLA2G5 (phospholipase A2 group V)
- PLA2G6 (phospholipase A2 group VI)
- PLB1 (phospholipase B1)
- PLCD3 (phospholipase C delta 3)
- PLD1 (phospholipase D1)
- PLD2 (phospholipase D2)
- PLD3 (phospholipase D family member 3)
- PLD4 (phospholipase D family member 4)
- PLD6 (phospholipase D family member 6)
- PLSCR1 (phospholipid scramblase 1)
- PLSCR2 (phospholipid scramblase 2)
- PLSCR3 (phospholipid scramblase 3)
- PLSCR4 (phospholipid scramblase 4)
- PLSCR5 (phospholipid scramblase family member 5)
- PLTP (phospholipid transfer protein)
- PNPLA6 (patatin like domain 6, lysophospholipase)
- PTDSS1 (phosphatidylserine synthase 1)
- SCGB1A1 (secretoglobin family 1A member 1)
- SGMS1 (sphingomyelin synthase 1)
- SGMS2 (sphingomyelin synthase 2)
